Organism: Homo sapiens
Source: Harmonizome dataset GO Molecular Function Annotations 2023
Set type: molecular function
Association: gene-molecular function associations from curated gene annotations
Measurement: association by literature curation

Genes (17):
- CHRNB1 (cholinergic receptor nicotinic beta 1 subunit)
- CHRNB3 (cholinergic receptor nicotinic beta 3 subunit)
- CHRNG (cholinergic receptor nicotinic gamma subunit)
- CHRNA3 (cholinergic receptor nicotinic alpha 3 subunit)
- CHRNA4 (cholinergic receptor nicotinic alpha 4 subunit)
- CHRNA1 (cholinergic receptor nicotinic alpha 1 subunit)
- CHRNA9 (cholinergic receptor nicotinic alpha 9 subunit)
- CHRFAM7A (CHRNA7 (exons 5-10) and FAM7A (exons A-E) fusion)
- CHRNE (cholinergic receptor nicotinic epsilon subunit)
- CHRND (cholinergic receptor nicotinic delta subunit)
- CHRNA2 (cholinergic receptor nicotinic alpha 2 subunit)
- CHRNB4 (cholinergic receptor nicotinic beta 4 subunit)
- CHRNA10 (cholinergic receptor nicotinic alpha 10 subunit)
- CHRNB2 (cholinergic receptor nicotinic beta 2 subunit)
- CHRNA7 (cholinergic receptor nicotinic alpha 7 subunit)
- CHRNA6 (cholinergic receptor nicotinic alpha 6 subunit)
- CHRNA5 (cholinergic receptor nicotinic alpha 5 subunit)

Set: acetylcholine-gated monoatomic cation-selective channel activity
Catalysis of the transmembrane transfer of a cation by a channel that opens when acetylcholine has been bound by the channel complex or one of its constituent parts. (Gene Ontology, GO_0022848)
Link: http://amigo.geneontology.org/amigo/term/GO:0022848
